Organism: Mus musculus
Source: Alliance of Genome Resources disease annotations
Evidence codes: IEA electronic annotation; TAS traceable author statement

Associated genes (1):
- Slc6a19 (solute carrier family 6 (neurotransmitter transporter), member 19): implicated, TAS (Slc6a19<tm1Dgen>) PMID:21636576 | implicated via orthology, IEA based on SLC6A19 (Hsa)

Disease: Hartnup disease
An amino acid metabolic disorder that is caused by abnormalities of the renal tubules and is characterized especially by aminoaciduria involving only monocarboxylic monoamines, a dry red scaly rash, and episodic muscular incoordination due to the effects of the disease on the cerebellum.
Identifier: DOID:1060
Synonyms: aminoaciduria, Hartnup type; deficiency of tryptophan oxygenase; Hartnup disorder; HND; neutral 1 amino acid transport defect; neutral amino acids transport disorder
Parent terms: is a Renal Aminoacidurias; is a Metabolic Brain Diseases, Inborn; is a Amino Acid Transport Disorders, Inborn; is a amino acid metabolic disorder
